Relations of Homo sapiens CEP250 in curated interaction databases, through Pathway Commons

CEP250 interacts with ABR (BioGRID) [PMID 23443559]; ACTB (BioGRID) [PMID 23443559]; ADAMTS1 (BioGRID) [PMID 23443559]; AGO2 (BioGRID) [PMID 23443559]; AKAP12 (BioGRID) [PMID 23443559]; ALYREF (BioGRID) [PMID 23443559]; AMER1 (BioGRID) [PMID 23443559]; AMOT (BioGRID) [PMID 23443559]; ANKIB1 (BioGRID) [PMID 23443559]; APC (BioGRID) [PMID 23443559]; APP (BioGRID) [PMID 21832049]; ARHGEF2 (BioGRID) [PMID 23443559]; ATF2 (BIND) [PMID 15546613]; ATF7IP (BIND/IntAct/HPRD) [PMID 15231748]; ATG16L1 (BioGRID) [PMID 37689310]; ATP5F1B (IntAct/BioGRID) [PMID 30021884]; ATP5IF1 (IntAct/BioGRID) [PMID 30021884]; BORCS6 (IntAct/BioGRID) [PMID 26186194, 28514442, 33961781, 34079125]; CALU (BioGRID) [PMID 23443559]; CANX (IntAct/BioGRID) [PMID 30021884]; CCDC102A (BioGRID) [PMID 33961781]; CCDC8 (BioGRID) [PMID 23443559]; CCDC87 (BioGRID) [PMID 23443559]; CCDC88A (BioGRID) [PMID 23443559]; CCHCR1 (DIP) [PMID 26297806].
CEP250 interacts with CDK5RAP2 (IntAct/DIP) [PMID 26297806, 35709258]; CENPK (BioGRID) [PMID 33961781]; CEP131 (DIP) [PMID 26297806]; CEP135 (BioGRID) [PMID 33961781, 34079125]; CEP152 (IntAct/DIP) [PMID 26297806]; CEP170 (IntAct/BioGRID) [PMID 26186194, 28514442]; CEP170P1 (BioGRID) [PMID 33961781]; CEP350 (BioGRID) [PMID 23443559]; CEP63 (IntAct) [PMID 35709258]; CEP78 (BioGRID) [PMID 23443559]; CLINT1 (BioGRID) [PMID 23443559]; CLSPN (BioGRID) [PMID 23443559]; COG3 (IntAct/BioGRID) [PMID 26186194, 28514442, 33961781]; CPNE7 (BioGRID) [PMID 23443559]; CREBBP (BIND) [PMID 15616580]; CROCC (DIP) [PMID 26297806]; CRTC2 (BioGRID) [PMID 23443559]; CUL7 (BioGRID) [PMID 23443559]; DAP3 (BioGRID) [PMID 23443559]; DAPK1 (IntAct/BioGRID) [PMID 32707033]; DCAF1 (BioGRID) [PMID 23443559]; DCPS (BioGRID) [PMID 29478914]; DDB1 (BioGRID) [PMID 23443559]; DDX17 (BioGRID) [PMID 23443559]; DDX21 (BioGRID) [PMID 23443559].
CEP250 interacts with DDX24 (BioGRID) [PMID 23443559]; DDX41 (BioGRID) [PMID 23443559]; DDX5 (BioGRID) [PMID 23443559]; DHX15 (BioGRID) [PMID 23443559]; DHX9 (BioGRID) [PMID 23443559]; DOCK7 (BioGRID) [PMID 23443559]; E2F1 (BIND) [PMID 10766737, 11799067]; E2F2 (BIND) [PMID 10766737]; E2F3 (BIND) [PMID 10766737]; E2F4 (BIND) [PMID 10766737, 11799067, 15525513, 15782160]; EEF1A1 (BioGRID) [PMID 23443559]; EIF4EBP3 (BioGRID) [PMID 23443559]; EIF4ENIF1 (BioGRID) [PMID 23443559]; ELP3 (BIND) [PMID 15616580]; ENO1 (BioGRID) [PMID 22658674]; ENTHD1 (BioGRID) [PMID 33961781]; ENTR1 (BioGRID) [PMID 23443559]; EPPK1 (BioGRID) [PMID 23443559]; ERBB2 (BIND) [PMID 15380516]; ESS2 (BioGRID) [PMID 23443559]; EXOSC6 (BioGRID) [PMID 23443559]; F7 (BioGRID) [PMID 23443559]; FAM120A (BioGRID) [PMID 23443559]; FAM167A (IntAct/BioGRID) [PMID 28514442, 33961781]; FBL (BioGRID) [PMID 23443559].
CEP250 interacts with FTL (BioGRID) [PMID 23443559]; GALNT18 (BioGRID) [PMID 23443559]; GIGYF1 (BioGRID) [PMID 23443559]; GIGYF2 (BioGRID) [PMID 23443559]; GOLGA3 (BioGRID) [PMID 23443559]; GRIPAP1 (BioGRID) [PMID 33961781]; GRPR (BioGRID) [PMID 23443559]; GTF3C3 (BioGRID) [PMID 23443559]; GTF3C5 (BioGRID) [PMID 23443559]; H1-10 (BioGRID) [PMID 23443559]; H1-2 (BioGRID) [PMID 23443559]; H3-3A (BIND) [PMID 15616580]; H3-3B (BIND) [PMID 15616580]; H4C1 (BioGRID) [PMID 23443559]; H4C11 (BioGRID) [PMID 23443559]; H4C12 (BioGRID) [PMID 23443559]; H4C13 (BioGRID) [PMID 23443559]; H4C14 (BioGRID) [PMID 23443559]; H4C15 (BioGRID) [PMID 23443559]; H4C16 (BioGRID) [PMID 23443559]; H4C2 (BioGRID) [PMID 23443559]; H4C3 (BioGRID) [PMID 23443559]; H4C4 (BioGRID) [PMID 23443559]; H4C5 (BioGRID) [PMID 23443559]; H4C6 (BioGRID) [PMID 23443559].
CEP250 interacts with H4C8 (BioGRID) [PMID 23443559]; H4C9 (BioGRID) [PMID 23443559]; HAUS1 (BioGRID) [PMID 23443559]; HAUS5 (BioGRID) [PMID 23443559]; HAX1 (BioGRID) [PMID 23443559]; HBA1 (BioGRID) [PMID 23443559]; HBA2 (BioGRID) [PMID 23443559]; HBB (BioGRID) [PMID 23443559]; HDAC1 (IntAct/BioGRID) [PMID 26949739]; HDAC5 (BioGRID) [PMID 23443559]; HERC2 (BioGRID) [PMID 23443559]; HNRNPC (BioGRID) [PMID 23443559]; HNRNPF (BioGRID) [PMID 23443559]; HNRNPH1 (BioGRID) [PMID 23443559, 26760575]; HNRNPM (BioGRID) [PMID 23443559]; HNRNPR (BioGRID) [PMID 23443559]; HNRNPU (BioGRID) [PMID 23443559]; HOOK2 (BioGRID) [PMID 23443559]; HP1BP3 (BioGRID) [PMID 23443559]; HSP90AA1 (BioGRID) [PMID 23443559]; HSP90AB1 (BioGRID) [PMID 23443559]; HSPA1A (BioGRID) [PMID 23443559]; HSPA1B (BioGRID) [PMID 23443559]; HSPA1L (BioGRID) [PMID 23443559]; HSPA2 (BioGRID) [PMID 23443559].
CEP250 interacts with HSPA5 (BioGRID) [PMID 23443559]; HSPA7 (BioGRID) [PMID 23443559]; HSPA8 (BioGRID) [PMID 23443559]; HSPA9 (BioGRID) [PMID 23443559]; HUWE1 (BioGRID) [PMID 23443559]; IFI35 (BIND) [PMID 15380516]; IGF2BP1 (BioGRID) [PMID 23443559]; IRS4 (BioGRID) [PMID 23443559]; JUN (BIND) [PMID 15546613]; KAT2B (BIND/BioGRID) [PMID 15604093]; KIF23 (BioGRID) [PMID 31586073]; KRT23 (BioGRID) [PMID 33961781]; KRT27 (BioGRID) [PMID 33961781]; KXD1 (BioGRID) [PMID 33961781]; LAS1L (BioGRID) [PMID 23443559]; LGALS3BP (BioGRID) [PMID 23443559]; LRCH2 (BioGRID) [PMID 23443559]; LRPPRC (BioGRID) [PMID 23443559]; LZTFL1 (IntAct/BioGRID) [PMID 26186194, 28514442, 33961781]; LZTS2 (BioGRID) [PMID 23443559]; MAGED1 (BioGRID) [PMID 23443559]; MAGED2 (BioGRID) [PMID 23443559]; MAP7D3 (BioGRID) [PMID 23443559]; MAPRE1 (BioGRID) [PMID 35271311]; MATR3 (BioGRID) [PMID 23443559].
CEP250 interacts with MBD3 (BioGRID) [PMID 23443559]; MCM7 (BioGRID) [PMID 23443559]; MIB1 (BioGRID) [PMID 23443559]; MOGS (BioGRID) [PMID 23443559]; MOV10 (BioGRID) [PMID 22658674, 23443559]; MRGBP (IntAct/BioGRID) [PMID 28514442, 33961781]; MRPS14 (BioGRID) [PMID 23443559]; MRPS18B (BioGRID) [PMID 23443559]; MRPS2 (BioGRID) [PMID 23443559]; MRPS22 (BioGRID) [PMID 23443559]; MRPS23 (BioGRID) [PMID 23443559]; MRPS34 (BioGRID) [PMID 23443559]; MRPS35 (BioGRID) [PMID 23443559]; MRPS9 (BioGRID) [PMID 23443559]; MTMR1 (BioGRID) [PMID 23443559]; MYH9 (IntAct/BioGRID) [PMID 26496610]; N4BP2 (BioGRID) [PMID 23443559]; NAP1L4 (BioGRID) [PMID 23443559]; NDC80 (BioGRID) [PMID 34079125]; NDE1 (BioGRID) [PMID 23443559]; NEK2 (BioGRID/HPRD) [PMID 9647649, 23443559]; NEURL4 (BioGRID) [PMID 23443559]; NIN (BioGRID) [PMID 28718761, 33961781]; NINL (BioGRID) [PMID 23443559]; NOC4L (BioGRID) [PMID 23443559].
CEP250 interacts with NOP2 (BioGRID) [PMID 23443559]; NUP43 (BioGRID) [PMID 24927568]; NUP54 (IntAct/BioGRID) [PMID 28514442, 33961781]; NUP62 (BioGRID) [PMID 23443559, 33961781]; NXF1 (BioGRID) [PMID 22658674]; OPTN (IntAct) [PMID 32814053]; PABPC1 (BioGRID) [PMID 23443559]; PARD3B (BioGRID) [PMID 23443559]; PCBP2 (BioGRID) [PMID 23443559]; PCM1 (BioGRID) [PMID 23443559]; PHLDB2 (BioGRID) [PMID 23443559]; PIAS1 (BioGRID) [PMID 23443559]; PKP2 (BioGRID) [PMID 23443559]; PLEKHA5 (IntAct/BioGRID) [PMID 20936779]; PLK4 (BioGRID) [PMID 24613305]; POC5 (IntAct) [PMID 35709258]; POLR2A (BIND) [PMID 15899964]; PPFIBP1 (BioGRID) [PMID 23443559]; PPP1R13B (BioGRID) [PMID 33961781]; PRKAR1A (BioGRID) [PMID 23443559]; PRPF19 (BioGRID) [PMID 23443559]; PRPF3 (BioGRID) [PMID 23443559]; PRPF4 (BioGRID) [PMID 23443559]; PRSS1 (BioGRID) [PMID 23443559]; PSMD6 (IntAct) [PMID 17353931].
CEP250 interacts with PTCD3 (BioGRID) [PMID 23443559]; RAD23A (BioGRID) [PMID 23443559]; RALBP1 (IntAct/BioGRID) [PMID 28514442, 33961781]; RAVER1 (BioGRID) [PMID 23443559]; RBBP4 (BioGRID) [PMID 23443559]; RBL2 (BIND) [PMID 10766737, 15525513]; RBM14 (BioGRID) [PMID 23443559]; RCN1 (BioGRID) [PMID 23443559]; RCN2 (BioGRID) [PMID 23443559]; REP15 (BioGRID) [PMID 33961781]; RET (BioGRID) [PMID 23443559]; RHOH (BioGRID) [PMID 31871319]; RPL10 (BioGRID) [PMID 23443559]; RPL10A (BioGRID) [PMID 23443559]; RPL11 (BioGRID) [PMID 23443559]; RPL12 (BioGRID) [PMID 23443559]; RPL13 (BioGRID) [PMID 23443559]; RPL13A (BioGRID) [PMID 23443559]; RPL13P12 (BioGRID) [PMID 23443559]; RPL14 (BioGRID) [PMID 23443559]; RPL15 (BioGRID) [PMID 23443559]; RPL18 (BioGRID) [PMID 23443559]; RPL18A (BioGRID) [PMID 23443559]; RPL19 (BioGRID) [PMID 23443559]; RPL21 (BioGRID) [PMID 23443559].
CEP250 interacts with RPL23 (BioGRID) [PMID 23443559]; RPL23A (BioGRID) [PMID 23443559]; RPL24 (BioGRID) [PMID 23443559]; RPL27 (BioGRID) [PMID 23443559]; RPL27AP6 (BioGRID) [PMID 23443559]; RPL3 (BioGRID) [PMID 23443559]; RPL30 (BioGRID) [PMID 23443559]; RPL31 (BioGRID) [PMID 23443559]; RPL32P18 (BioGRID) [PMID 23443559]; RPL35 (BioGRID) [PMID 23443559]; RPL4 (BioGRID) [PMID 23443559]; RPL5 (BioGRID) [PMID 23443559]; RPL6 (BioGRID) [PMID 23443559]; RPL7 (BioGRID) [PMID 23443559]; RPL7A (BioGRID) [PMID 23443559]; RPL8 (BioGRID) [PMID 23443559]; RPLP0 (BioGRID) [PMID 23443559]; RPLP2 (BioGRID) [PMID 23443559]; RPS10 (BioGRID) [PMID 23443559]; RPS11 (BioGRID) [PMID 23443559]; RPS12 (BioGRID) [PMID 23443559]; RPS13 (BioGRID) [PMID 23443559]; RPS14 (BioGRID) [PMID 23443559]; RPS15A (BioGRID) [PMID 23443559]; RPS16 (BioGRID) [PMID 23443559].
CEP250 interacts with RPS17 (BioGRID) [PMID 23443559]; RPS18 (BioGRID) [PMID 23443559]; RPS19 (BioGRID) [PMID 23443559]; RPS2 (BioGRID) [PMID 23443559]; RPS23 (BioGRID) [PMID 23443559]; RPS25 (BioGRID) [PMID 23443559]; RPS26P11 (BioGRID) [PMID 23443559]; RPS3 (BioGRID) [PMID 23443559]; RPS3A (BioGRID) [PMID 23443559]; RPS4X (BioGRID) [PMID 23443559]; RPS6 (BioGRID) [PMID 23443559]; RPS8 (BioGRID) [PMID 23443559]; RPS9 (BioGRID) [PMID 23443559]; RUVBL1 (BioGRID) [PMID 23443559]; SASS6 (IntAct/BioGRID) [PMID 15665853, 34079125]; SEC16A (BioGRID) [PMID 23443559]; SGF29 (IntAct/BioGRID) [PMID 26186194, 28514442, 33961781]; SHMT2 (BioGRID) [PMID 22658674]; SIK2 (IntAct/BioGRID) [PMID 20708153]; SIPA1L2 (BioGRID) [PMID 23443559]; SMARCA4 (BIND) [PMID 15616580]; SMTNL1 (BioGRID) [PMID 33961781]; SNRPD3 (BioGRID) [PMID 23443559]; SPICE1 (BioGRID) [PMID 23443559]; SPTA1 (BioGRID) [PMID 33961781].
CEP250 interacts with SQSTM1 (BioGRID) [PMID 30581152]; SRSF3 (BioGRID) [PMID 23443559]; SRSF7 (BioGRID) [PMID 23443559]; SSX2IP (BioGRID) [PMID 23443559]; SUPT6H (BioGRID) [PMID 23443559]; SYNC (IntAct/BioGRID) [PMID 28514442, 33961781]; SYNGAP1 (BioGRID) [PMID 33961781]; TAF1 (BIND) [PMID 15899964]; TBKBP1 (BioGRID) [PMID 23443559]; TCAF1 (BioGRID) [PMID 23443559]; TNRC6A (BioGRID) [PMID 23443559]; TRAP1 (BioGRID) [PMID 23443559]; TRIM25 (BioGRID) [PMID 29117863]; TRIM28 (BioGRID) [PMID 23443559]; TRIM32 (BioGRID) [PMID 23443559]; TRIM37 (BioGRID) [PMID 23443559]; TRIM67 (BioGRID) [PMID 36215168]; TUBA1A (BioGRID) [PMID 23443559]; TUBA1B (BioGRID) [PMID 23443559]; TUBA1C (BioGRID) [PMID 23443559]; TUBB (BioGRID) [PMID 23443559]; TUBB2B (BioGRID) [PMID 23443559]; TUBB3 (BioGRID) [PMID 23443559]; TUBB4A (BioGRID) [PMID 23443559]; TUBB4B (BioGRID) [PMID 23443559].
CEP250 interacts with TUBG1 (BioGRID) [PMID 23443559]; UBB (BioGRID) [PMID 23443559]; UBR4 (BioGRID) [PMID 23443559]; UBR5 (BioGRID) [PMID 23443559]; USP7 (BioGRID) [PMID 36243803]; VASP (BioGRID) [PMID 23443559]; WDR62 (DIP) [PMID 26297806]; WHAMMP3 (BioGRID) [PMID 33961781]; YBX3 (BioGRID) [PMID 23443559]; YWHAE (BioGRID) [PMID 17979178]; YWHAG (HPRD) [PMID 15324660]; YWHAH (IntAct) [PMID 17979178]; YWHAQ (BioGRID) [PMID 20618440]; YWHAZ (IntAct) [PMID 20618440]; ZC3HAV1 (BioGRID) [PMID 23443559]; ZKSCAN1 (BioGRID) [PMID 23443559]; ZNF365 (BioGRID) [PMID 33961781].